# phospholipid homeostasis

Organism: Candida tropicalis MYA-3404
Source: Gene Ontology annotations
Aspect: biological process
Evidence codes: IEA electronic annotation

Any process involved in the maintenance of an internal steady state of phospholipid within an organism or cell.

Genes annotated directly (2):
- CTRG_03152 (CCR4-Not complex 3'-5'-exoribonuclease subunit Ccr4): acts upstream of or within, IEA
- POP2 (CCR4-NOT core DEDD family RNase subunit): acts upstream of or within, IEA

Identifier: GO:0055091
Parent terms: is a lipid homeostasis
